# mmu00071 Fatty acid metabolism

Organism: Mus musculus
Source: miEAA, miRWalk Pathways mature

microRNAs (16):
mmu-miR-124-3p, mmu-miR-136-5p, mmu-miR-149-5p, mmu-miR-15a-5p, mmu-miR-181a-5p, mmu-miR-19b-3p, mmu-miR-24-3p, mmu-miR-26a-5p, mmu-miR-301b-3p, mmu-miR-324-3p, mmu-miR-340-5p, mmu-miR-34b-5p, mmu-miR-362-5p, mmu-miR-758-3p, mmu-miR-7b-5p, mmu-miR-9-5p
